# HMGXB4 (HMG-box containing 4) (part 2 of 3)

Organism: Homo sapiens
Source: TFLink, small- and large-scale evidence

Targets, continued:
RGL2, EEPD1, DGKG, EPAS1, SMAP2, ANKRD2, LZTS3, ZFPL1, BABAM2, CLASP2, MARS2, TSFM, ZNF563, BTF3L4, MELTF, CCDC117, SULT1A1, THTPA, TRIM2, NDOR1, RAB43, MYNN, ODAD1, GLOD4, TPH2,
DOK4, AK6, ALDH6A1, PCDHGB2, HTT, NKD2, RAB21, TMEM272, PHAX, GALNT11, SPATA20, NDRG2, PSMG1, FAM53C, LCN15, HSD3B7, PUS10, GTPBP2, TTC13, DIAPH2, GNG4, DRAP1, MRM3, HARS2, GPRC5C,
LSM7, HSPB7, LGR4, FAM117B, IQCB1, LEPROT, DGAT1, RAB5A, BRD9, SPOCK1, CLUH, EPS8L2, ZSCAN16, NOP53, TBL3, PTGER1, CIT, ARMC10, BNIP3, RPS12, XRN1, RUSC2, NCBP2AS2, MPC1, COMT,
RNF20, FAAH2, TBXAS1, EIPR1, CDYL, KIF22, ADAP2, TMEM259, NUBP2, PRPF39, CDK8, SLC48A1, GNL1, NDUFA10, PLAG1, TMUB2, SENP7, AP1S3, ABCF1, IL12B, SH2B1, SLC2A2, NARS2, SMCR8, RUNX1,
MXRA8, RPS14, OGDHL, SMIM14, TRO, SRSF2, SLBP, UCHL5, TCAF2, COX5A, EDC3, ING5, CARD10, DEGS1, ITIH3, CPE, IL17RE, FBXL2, RMDN3, CCNI, RPS6KL1, ALKBH1, BCAS3, CCDC85A, KITLG,
SASH1, HRH3, ATP5MF, ACAD8, RANBP1, ZNF440, MRPL30, C1orf198, ANTXR1, YARS2, IGF2BP2, TTC5, ITLN2, LSG1, MAP3K2, FANCD2, SLC35A1, TMEM120B, PPM1E, GRWD1, U2AF1L4, HDLBP, TRIM45, CHDH, YY1,
RHCE, KIAA1958, ZC3H13, LONP1, VPS35, FNTB, PLA2G6, SPAG9, ARHGEF39, TATDN2, LEO1, TUBGCP6, SCAND3, KALRN, ATP6V1F, RAPGEF6, PPP1R9A, SMIM19, KAT14, ATP6V1D, HS3ST3B1, RND3, INPPL1, PPARD, EIF3I,
TK2, ING2, SMG5, CD276, TAPBPL, GRIN2A, ADRA1A, NDUFB7, PCDHGA1, RTF2, TIGAR, DNAJC8, EIF2AK4, VNN3P, AKT1, SPECC1L, CHST12, PARN, MAPK14, SLC7A6OS, DRG2, WNK1, GNG10, FTSJ3, HADHA,
PYGB, CDK18, YES1, UBA1, CPNE1, HOXA6, AUP1, NCR3LG1, ILRUN, ZNF354B, RPL11, MKLN1, CWC15, TIPARP, ANKS6, CHST10, SDHC, UMAD1, MTPAP, EXOSC6, TNFSF10, HERC3, C1orf174, ASCC3, RASSF3,
ACTL6A, LRRC8C, CSMD3, NOD1, PRMT9, SMAD4, ARHGEF2, DLEU1, IMPA1, FAAP24, LHX9, UBR4, HPS3, LYRM9, ZNF30, AIG1, H2BC21, TMEM123, DCTN1, ACBD5, SNAP91, PRKAG2, EVL, ATAD3A, ANGEL1,
LDAH, SEMA4C, ZFP2, MAPKAP1, OPLAH, AHDC1, VILL, TLR3, BIRC7, ZNF71, PCDH1, DGAT2, PSMD11, DNTTIP2, EEF2KMT, GRIA2, DHX36, SCNN1G, HS6ST1, MCCC2, REPS1, GAA, TMEM39B, FAM193A, MSTO1,
GAPVD1, HYPK, ITGA9, TBC1D17, GOLGA7, AJUBA, EXT2, MAP1LC3B, WTIP, SENP3, JADE3, UTP3, TMA7, OBSCN-AS1, KDM7A, SREK1IP1, RNF43, CAPNS1, NRG2, SFXN3, ZNF558, BFSP1, PSMG4, OPA3, ATF6,
ROMO1, ARFRP1, YPEL5, RNPEPL1, CCNB1, ADNP2, ITPK1, NF2, CPNE8, GLRX5, KIF16B, NUP93, MYO18A, MAGI1, SH2D6, LTB4R2, MCM7, DENND4C, NPAS1, ZFTRAF1, SHMT1, GBX2, NBPF15, CLHC1, RMND1,
IL4I1, MED14, VRK2, ZNRF2, DLGAP4, RAD1, DDX19A, ELOVL6, PLEKHA7, ZNF781, C3orf38, CREG2, ATP5MC2, GLUL, ABHD18, WDFY2, RWDD3, ZNF20, CSTF3, CCAR1, GTPBP3, TFEB, CT45A10, SZRD1, STARD6,
F10, HEMK1, DCUN1D4, MRPS31, RASGRF1, MOK, PNPLA7, TNS3, USP12, PPP2R1A, PPP5D1P, QKI, DCUN1D5, PAIP1, SPAST, FANCL, SLC66A3, KPNB1, ATP2B4, SHOC1, PROKR1, PAPSS1, SBDS, MLNR, CPSF7,
TSLIG3B, ZNF282, SERAC1, RRP1B, DPP9, EEF2, NPIPB2, CFAP96, CHID1, SNX9, HAPLN1, BFAR, FER, STYX, FAM168A, ZNF319, SPINT2, EPPK1, H2BC5, TADA1, CNTNAP1, PPEF1, ESYT1, GLRX3, SPATA6L,
CD59, CLN5, NOPCHAP1, ASB1, PTGR1, JMJD6, SCML1, CRYL1, APOL3, STX17, SLC2A8, FLYWCH2, RFC1, INHBA, PRR15, CARS2, DRAM1, IRS1, RNF44, SLC29A3, SLC39A8, GLMP, PROC, ACACA, GUF1,
POLR2K, ZFAND2B, PPIL3, PRDX4, COQ9, ZNF236, CCDC144A, PSMC2, PTPMT1, LYPLA1, ADCY1, NPHP1, PIH1D2, UGP2, RUMY2, WASHC4, NEK5, PXYLP1, CHURC1, MRPS28, SOX5, ITGB3, CYP4F3, ZNG1F, TBCC,
GLRA1, SYT17, ZRANB3, RNF38, IL17RC, NUP155, ROGDI, MAPRE1, MGRN1, NECAB3, USP30, LCN8, TXNDC11, RPL5, ALYREF, PSMA6, NUP54, EIF4A3, UBE2E1, LMF2, ZZEF1, CLGN, PCNA, DDX17, NCMAP,
NUB1, POC1B, APOF, CNGA4, DAPK1, CAPRIN2, BMP8A, SLCO3A1, TPRN, GRIK4, WNT9B, AP1G1, CENPU, RBM14, ZSCAN12, GMPR2, FKBP15, NTN4, VAMP3, RPGRIP1, ATG101, CNN2, MYL6, CHCT1, MCM4,
ZNF846, LSM14B, POLR1D, UBA6, SCNM1, HSPB9, CPB2, IER5L, CTDSP2, CCDC43, RPS27A, CNOT7, MORN1, LYPLA2, TUFT1, TMEM82, XYLB, CLDN23, AQR, KLHL2, NIPAL3, TLCD1, ANXA2R, KIF5A, GPBP1L1,
PIK3R1, CCDC125, MYO7A, F3, SRR, GKAP1, ZBTB9, ADAM17, SDK2, P2RX6, EMC3, METTL23, LTBP1, FAM76B, FOXP2, CCDC7, ZNF23, ECPAS, SARS2, ROR2, LSS, IL40, APH1B, CBX8, NPRL3,
RANBP6, NR1H3, SH2D3C, NCAPG2, H1-10, SLC25A40, DLG3, MAFB, NDUFA11, ANAPC5, BCAT1, TMEM60, SIL1, RAD51D, AMD1, ANKRD65, SRPK2, ACTN2, MRFAP1L1, TRAPPC5, ARMH3, SLC22A11, GIPR, ERVK3-1, COL19A1,
DENND4A, PTPRM, TERF2IP, RRAS, TCF7L1, RCC2, MYBL2, PIP4P1, COL9A2, DALRD3, REXO1, ESCO2, SGO2, NPM1, ZNF525, DLD, PPP2R3C, COL4A5, CAMK2G, RGS19, DNAAF10, POMP, VPS13D, UXT, CCT2,
DELE1, KXD1, BAIAP2, KCNJ10, TOP3A, DESI2, CDK2, DLC1, ST13, SYP, NAGLU, CDIPT, ZFP36, DHRS4, SETD1B, PPP1R3E, C2orf68, SLC25A20, LAMC1, GNB5, CDK11B, TRIM5, TAF1C, MAP3K11, GNA12,
EIF2AK1, CYP27A1, ODR4, SMPD3, ASAP3, MUS81, DYNC2I2, ZNF776, STAMBP, FITM2, POLE4, AGK, QDPR, C1orf52, HMGA1, SRP54, KMT2B, MICOS13, KDM4D, SLC35B2, SOS2, ARHGAP44, TTF1, KLHDC2, KANK1,
WBP11, SLC35F5, DDX21, ZNF207, ORAI1, LRRC8A, NDUFA9, CCNL1, ELP2, PLXNA2, SAT2, LRCH3, UBXN8, GSAP, KMT2E, RNF168, RAB13, POLI, CPNE3, RBM38, RPP14, SPATA2, ZNF280D, PPP2CB, CSNK1D,
MADCAM1, STAP2, HNRNPD, EMX1, DDX55, PEMT, PRICKLE4, ANTKMT, FUOM, MYO6, UACA, QRSL1, CENPA, E2F6, CATIP, AHCTF1, HSPA2, RBM3, ZNF675, AK2, RASL11A, SUZ12, AP4B1, PLOD3, PITRM1,
RCN1, PRRT2, ZNF431, PER3, CROT, SNX17, ARSG, RHPN2, NAGPA, MAPK8, KMT5B, RPL12, CXXC4, COL22A1, KCNC1, VPS51, DENND6B, VAC14, ZNF304, MRTFA, DGUOK, SLTM, FBXL19, SACK1D, ZNF600,
DDX39B, TMEM141, TUBG1, C3, LMAN1, ARHGEF37, RLF, WSB1, CNOT3, ZNF121, CCDC14, BUB1B, CNN3, AKR1C1, TNK1, HYOU1, SCNN1A, SLC23A2, AK3, ERMAP, SPTB, CRTC2, NCK1, LRRC75B, RALY,
MROH8, METAP1, ZNF276, CCDC51, GLOD5, RNF6, EPHX2, TRIM37, UBE2D3, APOL1, DNAJB11, DNAJC16, TF, FBXL16, RABGEF1, METTL27, RPL41, TEAD4, AHCYL1, EPHB4, CHST15, SLC16A10, AP5Z1, WDHD1, EIF4A2,
PLXND1, LOXHD1, POLR2G, SURF1, PSME4, NOL4L, GATM, SLC44A3, XRRA1, MON2, EZH1, FKTN, DLK1, DNAJC19, MVK, PCSK4, FAM216A, GRB2, TENT2, STYK1, VAV3, ANGPTL4, LMAN2, VPS36, IGF2,
TOMM34, IFITM1, RIPK4, OBSL1, SLC22A14, NEDD4, ETAA1, ALG11, ERCC4, ZC2HC1A, SEC14L1, MYLK, OTUB2, MET, PXK, NECAP2, LUZP1, DNAH2, ZFTA, TRMT44, BBS2, SELENOW, TMPRSS3, TAS1R1, MRNIP,
IDH3B, CEP120, POLR2L, SSX2IP, CBX5, ITPKC, PRPH, STAU2, SRRT, NBPF12, FEM1A, SEPTIN11, SCMH1, DNM2, DYNLT4, USP24, CASP8, B3GALT6, GUSB, TGFA, ALPL, ZBTB41, LRRC57, COPS7B, KLHDC10,
CCNJL, CITED2, YIPF3, SLC38A5, GBA2, ELF2, MND1, GPHN, CHTOP, DUSP22, ADAM22, SRRM5, VPS13B, ZNF148, TMEM150A, NT5C3B, ARID3B, SGCE, VSIR, TLCD4, RO60, ARNT, PINK1, PPM1B, HAX1,
ARHGAP17, RABIF, ZNF561, ZNHIT2, DMWD, DHDDS, KNSTRN, CYB561D2, ATF7IP, MICU2, FCSK, ZNF2, NIPSNAP2, PAPOLG, MIER2, MAN1C1, FNDC3A, UBE2Q1, SLC9A1, USP53, PSG6, MMAB, CLDN14, COMMD9, NHLRC3,
BEX3, OAF, BORCS7-ASMT, ANKRD18B, NUFIP1, CYP2D6, PSTK, CHRNB2, PSRC1, NFKBID, TZMP1, USP22, FERMT2, PPM1N, DNPH1, ZBTB4, AGFG1, TARS2, FHIP1B, ANKRD44, CTSH, SNX14, TP53I11, TUBGCP3, SSBP4,
GAR1, OSTM1, SLC24A3, IGF2BP3, HDAC2, SKA3, TIMM23, BEST1, PLPP6, ZNFX1, RARG, XTBD1, RFT1, SLC25A15, NSUN5, ENOPH1, AQP6, POM121, RPA2, ANKRD12, ACP3, CFAP418, TCEANC2, CHD2, PSMD8,
RPUSD2, LCLAT1, EIF1AX, ACOX3, A2M, RPGRIP1L, SPMIP4, IGLV1-36, CHERP, L3MBTL3, RPS4Y1, ADGRG6, DIAPH1, MOGAT1, ECI1, PISD, DUSP13B, MEF2B, C1orf35, MANSC1, ZNF621, EOLA2, MAP2K7, IFT38, PACC1,
TRIM24, MAML2, TRAV8-3, EIF4E3, WSCD1, APOL2, GCGR, WDR90, OTX1, SLC23A1, TTC31, ATF1, SMG8, NPPC, DYNC2LI1, H2AX, COG4, TMEM14B, ZNF511, ZSCAN32, YWHAZ, AMMECR1L, RNF130, BAG4, DOCK6,
RFC2, SEMA7A, ADPRHL1, ZNF7, DIS3L2, PEBP1, TEDC1, UNC50, TFE3, PER1, GPR162, ATXN7, PABPC4, UFC1, PLSCR4, PDK3, SIRAL2, AGPAT1, FASTKD2, GNL3, LRRC61, PTMS, DPAGT1, CYP2R1, RACGAP1,
ABCC6, TBCCD1, HNRNPAB, USP13, DCTN2, SEC63, PIK3R2, MCM10, UNC13D, GULP1, FRAT1, GFI1B, NSFL1C, TAF5L, PTDSS2, IREB2, OST4, CEP164, GNAL, DDX23, ZNF627, UBR1, MFN2, RAB23, ATOSA,
SLC41A2, METTL2B, MRPS17, VWA8, NBPF11, TRBV20-1, RGS5, ZDHHC7, RNF111, ZDHHC3, BRI3BP, NSMCE2, PCBP2, PCGF1, FA2H, MEX3C, USP4, CDHR3, SRP14, GEMIN7, ZNF253, TIPRL, YBX3, SCG2, PSMD10,
PELP1, ARAP1, COQ2, RNASEK-C17orf49, CLTCL1, FLVCR1, ASGR1, CADM1, MTHFD2L, SPAG7, MORC3, PPP1R15B, KIF21A, FZD5, FBXO48, NYAP1, MAP4, NEU4, CFAP263, ITGA6, TSHZ1, GPSM3, OSBPL8, METTL13, PPP6R2,
SCN4B, DSP, CMTM8, HSPB6, FLOT1, ATN1, EPS15L1, YKT6, PMM2, HAUS2, NR1H2, TCEA2, LST1, PHYKPL, NR1I3, SLC9A7, ZDHHC9, AQP7, HIGD2B, XPNPEP1, ACVR1C, RRM2B, SLC13A3, MACO1, IFT25,
BICRA, PRND, HIBADH, NBAS, DFFA, ZER1, MED27, H1-5, TPM4, WDR18, SCN9A, RNF4, CRADD, TMEM18, RGS9, RND2, ZFAND4, TAF2, VARS2, UBE2L6, ZFYVE27, ZNF280B, BAP18, LYRM2, MED1,
FGF9, JOSD1, RASIP1, CCDC148, SNN, CLOCK, SDCBP2, RELA, MPND, RBAK-RBAKDN, DICER1, TICAM2, YLPM1, LRRC23, EPHX1, RSL1D1, PRIMPOL, FRMD4B, ADPRM, RASD2, MELK, RGL3, HAPSTR1, CENPT, BAIAP2L1,
CCR1, EFEMP2, CCL15-CCL14, SYTL3, EID2, KARS1, SLC14A2, SIRT6, TXNDC15, CEP135, IL18R1, LTBR, SLC68A1, PPP1R11, NUP85, PHF12, HARBI1, ABTB3, POT1, ABHD14A-ACY1, ZBTB11, SULT6B1, PRORP, RGMB, RWDD2B,
TRIM26, INPP5D, ITGA1, SERP1, DNAJC6, TMEM248, SLC2A10, MRGBP, MAN2B2, NGEF, TPGS1, EPRS1, NOX5, ZSCAN21, FASTKD4, TMEM62, SPOP, POLG2, NDUFA3, ANKRD17, NXT2, SKIC3, TBX3, LRRTM3, SP3,
MYCBP2, FBXO31, VPS13C, METAP2, TAF1B, RFNG, NAT14, SWAP70, MDH1B, ZNF169, RTKN, MRPL22, SRP19, HIKESHI, PDZK1, TMEM25, ATP6V0D2, SDK1, DIP2C-AS1, PROZ, LCP2, FAM185A, PAQR4, RPE, CSKMT,
TDRKH, MAPK11, MBD6, FXYD6, AAGAB, LRRC40, FBXL13, ACSF2, ZFP69B, GPNMB, HIRA, CPPED1, SRPK1, XRCC3, RFWD3, VCP, RBM42, CFAP65, MAP2, CERS2, ERCC1, PMS2, NCOA3, HDHD3, NDUFA5,
BSN, PSTPIP1, CERS4, DUSP16, GRIFIN, ERF, PCYOX1, GPR17, SNRPG, SERPINA7, ZDHHC16, USP5, PDCD11, NSL1, BRAP, SYNGR4, PIK3CB, C1QTNF6, NUS1, CDCA8, MPZ, KIAA1586, LOX, WIZ, HSPA5,
RILP, PLEKHG3, EMILIN1, VWCE, HJURP, CUL7, TMEM183A, C22orf46P, VWA2, MYG1, ATP9B, NFKB1, DNASE1, TMCO1, MGAT5B, NUP98, LARP1, TMCC2, GCHFR, ZNF350, MXI1, COQ5, BDH2, UBE2E3, SMG6,
ATAD5, CCDC157, ZNF576, SFT2D2, SPACA5, MYRF, TRAF2, DDT, MRPL36, PDZK1IP1, CENPS, GLIS2, MROH1, GMDS, DCLRE1C, WDR89, DCUN1D2, VPS29, SYCE3, ODAD3, RERGL, PCDHB13, SGTA, RBM22, DCPH1,
BAMBI, ABCE1, AGO1, KDELR2, DEF8, ZNF594, H2AC6, C1orf56, ZNF284, ZW10, RPS6, GABARAP, PRR13, SLC60A2, ATP6V1G2, PPIP5K2, INTS14, SKP1, RBKS, CS, ENOX2, ANAPC13, EBAG9, KANSL3, GMCL1,
BTG2, TRIM27, SETD3, INAVA, HIBCH, OCLN, RPS18, POLR3G, CLIC4, GTPBP8, NADK, RPL32, USP21, EPHB3, SULF2, CILK1, MAP3K10, PPARA, PPP3CC, EXT1, GEMIN4, CLPTM1L, RRP8, LRP5L, CFL2,
FBXO46, TAF13, BTBD3, TTC7A, IMMT, CPED1, TRMT5, GIT1, KIF12, CDCA3, TBCD, COASY, NFIB, SAPCD2, ASB7, BMP4, CALM3, CCDC91, CDK13, PHLPP1, TRADD, CAPRIN1, WASHC2A, BICRAL, ATOH8,
EEIG1, AAAS, EDC4, MFSD11, PIAS3, LGALS1, LGALS2, CENPS-CORT, ZNG1A, HGFAC, HCN1, SLC11A2, PSIP1, PCBD2, BRD4, IGFL4, CES2, CDCA5, LMLN, FAM86B2, HSP90AB1, IQGAP1, MCU, NDUFB9, MIIP,
SLC39A9, C2orf72, RMND5A, CLP1, CLN8, COX4I1, NDC1, CT62, FNDC5, LIN37, P2RX4, PYROXD1, BANP, DOK6, ZNF541, ABCB9, NLE1, ACAD10, AZIN2, MED6, HYAL2, MOB1B, MDM4, ZNF343, TRIM39,
VSIG10, GDA, ZNF865, PIK3R4, FUNDC2, TGDS, RSAD2, SLC31A2, PLPP5, ACAP1, CDK17, IVNS1ABP, NOP56, TLCD4-RWDD3, CAMSAP3, AASDHPPT, MBTD1, TRMT61B, KDM2A, CIB2, KMT2D, LANCL1, ATG2A, IRF2BP1, SH3YL1,
NRDC, CLCN5, MLKL, SLC25A16, CCNC, MRPS30, RTBDN, MRPS6, YIPF7, DNAAF4, NKAPD1, SSH2, TRAPPC8, SFR1, QSER1, MNX1, PFDN5, FASN, RAB17, CCL16, RIOK1, ZIM2, APPBP2, RECQL5, FOXRED2,
CFAP74, SMARCA2, CNBD2, TXNL1, MICU1, MAP2K2, GOT1, PINX1, TMEM106C, ODAD4, MTCP1, MFN1, ZNF668, KIAA0319, INKA1, SUMO2, SH2D5, PEX19, ARSF, SHH, TRIR, NMB, BCL9, PECR, TSEN34,
CASS4, UGCG, ABCB4, PTGES3, CCDC24, UGGT1, GPALPP1, WDR43, LIN54, CCDC9B, DENND2B, MRPS16, TGFBI, FAM135B, MRO, DHRS2, TRAV13-1, GVQW3, STAT1, FBXO6, SHBG, PFKL, PTGES2, CBX3, LYRM4,
CELF5, ALOXE3, MASP2, MAP3K20, INO80B-WBP1, PCDHB9, RRP9, FBLL1, ELP3, PPM1M, MINK1, OAZ3, DDX47, HIC2, SNRPB2, MPST, ID2, TOR1AIP2, TMEM201, PCDH9, DYRK1A, SDF4, BCL6, CAPZA1, STRIP1,
KLHL25, BRD3OS, TTC21A, ADAM15, PPAN, SCAND1, TMX4, AMBRA1, LETM2, EEF1AKMT2, RPP21, IFT56, ZBED4, RRP15, PLPP3, KRAS, CALU, INPP5F, WARS2, CFAP52, TRA2A, CTSA, TLDC2, MARVELD2, SOCS4,
ECI2, CMTR1, FYRD1, GOLGA7B, SLC17A9, GRAMD4, MYH9, MAN1A1, STON2, PFN4, ACBD4, NUDT3, GRIN3B, NOA1, SP140L, MDC1, BMP1, PIGC, FMNL3, CTXN2, DCAF13, LPIN2, FBXO9, INTS5, TOPBP1,
CHIC2, RPL15, FMO4, MEAK7, LOC102724594, ASPH, FAM219A, LYSMD4, HSPA6, SMN1, SLC35B1, CALM1, MUL1, SEC16A, ELL2, SOX18, ZNF670-ZNF695, CDC25C, RTN4R, RMND5B, CSNK2A1, CCDC77, KIF13A, SAMD4B, SOD1,
SF1, PCED1B, SLC38A12, NOP14, BLTP3A, CTNNA1, CEPT1, SMCO4, PSMD5, TOR1A, LIPE, SLC60A1, DCAF4, KICS2, COTL1, EXTL1, ZMYM1, HNRNPF, RINT1, SFXN2, SLC26A11, PLK3, FAM241A, FAF2, VCPKMT,
PKMYT1, ASXL1, ZNF175, HSPA12A, POU2AF1, SPATA4, NBN, ZC3H15, ADAT2, NFX1, SYT4, YWHAG, RING1, HSPE1, IQUB, ZNF268, CCDC186, CALM2, TNS1, PEX13, CMC4, TMTC4, CEP63, PCGF6, PLCG2,
TTC1, ZNF536, SNRNP25, ZFYVE9, LDLRAD4, CFAP20, HMGN2, DPH5, ARID1A, ARF3, DYNLRB2, SPPL2A, OSBPL10, ZNF391, HACD1, DUSP14, MTERF1, RNASE4, CLK1, ASIC1, NDUFA8, TNPO2, EML6, DUS2, SLC5A3,
NSA2, PTGFRN, AOPEP, RBX1, CDC37, TEX22, VHL, PYCARD, IRF2BP2, MTTP, NUBP1, OLA1, ZNF41, PDCD7, C5orf63, RXRA, NLK, TLE1, RAB5C, H2BC4, CASP9, DBF4, RNF113A, LDB1, FGF8,
TAF3, GLIPR1L2, CADPS2, ZFYVE26, FSD1, SLC39A11, HEATR6, NTMT1, ASAH1, MAP4K4, MAIP1, IGLV7-43, TMEM266, LYRM1, EFCAB14, UQCRH, SLC67A1, UFL1, SPC25, SPTLC1, MFHAS1, WASHC2C, TBX6, VPS45, NDRG4,
GPI, EHBP1, BICDL2, TSGA10, RNF8, PHF7, HSPA1B, MRPL38, THOC5, MPHOSPH9, PDE4A, KDM5D, RPUSD4, DCLRE1A, EIF3E, CCDC112, ZSCAN22, NR6A1, CHD7, POM121C, NDUFC2-KCTD14, IFT80, POU6F2, TCEAL1, CCDC83,
SEC23B, ERMP1, MRPL57, NAGK, RPL35, WEE1, ADIPOR2, PTPRN2, SF3B1, ISCU, CAGE1, PKP4, FAM53B, ZBTB34, ACTR8, ADAMTS6, SAXO1, FANK1, PRR7, POMT2, CSK, C14orf119, ECHDC2, C1orf167, HNRNPLL,
NHP2, DDX60, DSN1, CCT8, ZNF84, FYCO1, GMPS, BCO2, VPS52, NAPB, PRIM1, EXOC5, GSTA2, RAB40B, RNF14, CYB561, FZD1, IKZF5, DAB1, FKBP1A, CWC22, DNAAF19, ACP2, GRM1, MACROH2A2,
SMAD2, CA14, SNAPC5, CREBL2, PRPF40A, VPS28, MFF, TMPPE, ZNF17, ANKZF1, SYBU, MRPL18, TRPV3, EIF5A, CHADL, CGB2, BTN2A2, SPON2, ALDOA, CFAP210, ZNF789, ADRM1, CATSPERD, RPS10, MXD1,
SFSWAP, ANKDD1B, SNRNP200, DPY19L1, USP34, DDC, NDUFAF1, MMADHC, ANKRD20A1, MYL12A, TAF8, ERLIN1, TM4SF5, TRMT10C, TRIM17, KYAT1, RTN4, EVA1A, FOXO4, GATC, EPOR, KIAA2013, CLDND1, TBP, PLEKHA5,
SCAMP3, LRG1, CEP76, GATD1, CABLES2, SUSD2, CFAP97, H1-4, NEDD9, SSTR5, RASGRP2, AKIRIN1, WDR31, SCFD2, CHAF1A, SLC35E2B, CBX2, CXXC1, ATM, PROX1, ITPA, FBXO17, HSD17B10, PEG10, CDK9,
NSMF, BTK, HMOX2, PSMC5, PSMD1, HDAC4, SMIM24, USP42, HIRIP3, TCEAL8, KIAA1217, RPL37, NEK8, NGRN, ADH4, PVRIG, POM121L2, CES3, SUGP1, NME1, ZNF200, C5orf34, TAFA4, JUNB, EXO5,
IFT140, DTYMK, PEX1, SSBP1, UGGT2, MREG, SLC7A6, MTHFS, ZNF696, NUDT17, GJC3, DNAJC10, ZBTB45, MED23, ST7, STXBP2, ERBIN, NUDT7, MEX3D, RASSF7, WDR27, TNFRSF12A, ATP6V1E2, MARCHF7, BTBD18,
ACSL3, KATNAL2, TRNAU1AP, GTF2B, ZFR2, NRIP1, ZCCHC9, LSAMP, CDC25B, TSNAXIP1, MARCHF5, ZNF493, SPG7, KIFBP, NUP62, RESP18, HDAC5, TBX2, SASS6, FAHD1, ARG2, NUP58, GHITM, DIS3, ZNF695,
ITGA5, MPZL1, PLEKHJ1, GOSR1, CLK3, MDP1, KRTAP5-5, TBC1D23, KIAA1549, TPD52L1, ALG2, GFM2, SDCCAG8, EAPP, EAF2, FBXL5, HERPUD1, CC2D2A, XRCC6, BZW2, ILF2, WNT2B, MYD88, RAB32, TTC39B,
PKD1, SGTB, TP53I13, DHRS4L2, TMEM203, RPL22L1, DCBLD2, BTC, FAM3A, MAX, FAM156A, PLLP, DBNDD1, POLR2H, RAP2B, DMTF1, E2F3, HOXA4, MYEF2, REXO2, SLC35E1, PHLDA3, NUDT8, STARD10, TST,
SERPINB6, GRM8, ABCB10, XXYLT1, TMEM79, SKIC2, SLC39A14, PPIG, PAAT, SOWAHB, TNIP1, ENO1, MAL2, OAZ2, ABT1, ZFP82, PRCP, BCL2L12, MOSMO, ATP2A2, ARK2N, KRT8, RPS21, NOTCH2, PWP1,
HINT2, TRGV4, CENPE, ENPP3, ACOX2, CHMP1A, KATNA1, TLE3, CSNK1G3, CIMIP2B, TRIP4, ZNF724, DLG5, PARP4, PWWP3A, MAP3K4, ATXN1, CTBS, FBL, AAR2, UBQLN1, ZNF442, CBLN2, SOX13, RPTOR,
KLHDC8B, HSPA1A, STK16, PMPCB, ASMTL, ISG20, ZMAT5, PTTG1IP, TRMT2B, CCDC159, BRD2, NDST2, PPA2, ZNF445, SHF, IL6ST, MRPL33, ZNF503, CENPW, WNT10A, HAUS3, RFESD, HSD11B1L, SLC38A1, SMIM8,
ABL1, PCCB, BRIX1, APOB, SMIM5, MTERF2, SYNGAP1, SURF4, CHMP1B, DHX38, ZNF202, TCF7L2, ITM2C, ATG4A, WDR83, SLC18B1, TLE5, KCNJ11, TNPO1, NCOA1, DPP7, CMTM4, DCK, PDE4DIP, KANSL1,
PPP1R26, SOCS6, PRPF4, DYNC1I2, SGK2, SMIM26, RPL7L1, PPP4R1, CCDC28B, DUSP19, LONRF1, C5orf15, AKIP1, MAPK3, STAG1, FMC1, ETF1, SMYD3, HOXC6, STRBP, ETNK2, NDUFA7, HOMEZ, CCSAP, HNF1A,
JADE1, DAB2IP, ATP8B3, CNTN2, IFIH1, UBC, SH3GLB1, HM13, MEIS2, CDK5RAP1, C1orf53, MRPL55, CASP7, MLXIPL, HSD17B12, GCLM, DAGLB, ZNF101, IL10RB, CYP24A1, PAQR8, WNK2, TRAPPC9, RAB18, CHKA,
ZFPM1, BLOC1S1, NCOA6, SLC39A6, AP1M1, MRPL3, MTRFR, TBC1D9, WDR91, FAM50B, CCDC191, IER5, COL16A1, DRC12, UAP1, SLC25A29, GRN, WDR24, JPT1, LCN10, RBM19, CLCC1, RBM28, SNX10, ATP5PF,
MTSS2, TMEM184A, NOC4L, ICE2, FILIP1L, PGP, POLR3H, TAPT1, BCAR3, USP46, PTK6, CYRIB, SMIM29, NEURL4, CCDC34, FOSL2, SLC25A25, PTPN11, ANKRD6, SPHK1, CDAN1, BLOC1S5-TXNDC5, CHN2, VASP, LARP4,
PRSS50, NLRP1, PDE4C, SCFD1, KAT6B, DISP3, STX16, HECTD4, ZSCAN25, COPB2, NDRG3, GIPC1, SUB1, AXDND1, DIP2A, LMTK2, ALDOC, GOT2, BIRC2, CYP8B1, ZNF213, TMEM144, COA1, RACK1, PPP1R3D,
MRPL16, DECR2, VPS26B, SAFB, KPNA1, AP4S1, PIP4K2B, DERL2, MARK4, RFC5, DIDO1, IGKV6D-41, FYN, SCAMP5, ZC3H18, ZNHIT1, NCKAP1, HSD17B6, PELO, MLF1, BBS7, ONECUT1, ILKAP, FBXO11, POC5,
ATP6V1G1, EXOC2, BYSL, HIF1A, AP1G2, RAN, NSUN4, RHOT2, FAM13A, APOBEC3C, CPSF1, ZNF77, NRTN, LIN28B, TBCK, RIPK2, GPAA1, PYCR2, CDC42BPG, C1QL4, PUM3, IKBKE, FAM81A, PPIA, GPHRB,
USP35, CXCL17, STMP1, P3H2, CDR2, PODNL1, TKFC, AFG2B, SLC39A13, ATP13A4, N4BP1, STPG2, ACYP1, DNA2, GPS1, LMBRD2, DVL1, LYPD3, GAPDH, UQCRC2, SETD9, MATCAP2, DDX5, TERF2, PLEKHM3,
DSC2, FADS1, PLS3, CUEDC1, TNFSF13, RETREG3, PPP1R3B, CCDC86, TRAF1, ANKMY1, C19orf38, JRK, TGOLN2, PDLIM1, MRPL43, FAXC, BCAR1, ACE2, MAD2L2, APPL1, WDR55, GDI1, BBS12, SLC71A3P, PTK7,
ABHD10, PUS1, MEA1, STK32C, CASTOR2, NFYC, TMT1B, DYRK3, CCDC88C, RNASE11, DMXL1, PGBD5, PBK, MTFR1L, GCA, SLC25A32, NBEAL1, TTLL4, MAP4K5, NCAPD2, ZBED6, MC1R, BLM, CDC73, HS3ST2,
MTCH2, SLC38A3, CPSF6, MKRN1, RGS4, PLGRKT, ELN, RAC1, PTRHD1, RTEL1-TNFRSF6B, KATNIP, PRKCE, ABHD14B, ACY1, CD24, C1orf210, WWP1, TESC, JADE2, PPP3CB, MTRR, EXD3, POFUT3, CYP20A1, POTEF,
IPMK, ITGB7, C22orf15, SAR1A, LSP1, RNF34, PCDHB15, SKP2, CLASP1, GRINA, NR1H4, POLR3B, SNX8, UQCR10, PCNX1, TEX9, WDR1, USF3, LMNB2, CZIB, TNIP2, ALKBH7, MAP1A, NREP, MC3R,
CCR10, MMP17, MEST, ZNF747, RGL1, DNAJC5, IFI27L1, TRPV2, ADHFE1, UQCC1, DUSP11, MS4A6E, ALCAM, AGRN, CFL1, TMEM50B, PBXIP1, ZCCHC2, KAZALD1, KRABD4, ARPC5L, HLA-A, SLC25A1, TTC28, ZNF408,
PPDPF, SLC35B4, GCN1, AIFM2, TMEM67, IFITM2, OSCAR, DPP8, NAA40, AAMDC, LAP3, EXOC6B, RALGPS2, LGALS8, KDM2B, IRF2, XRCC2, FN1, ZNF385C, CSRP1, RABL2A, TSACC, PTPRG, TRPV4, GAB2,
NAT9, SYCP2, NOM1, CXCL2, IGLV1-47, GREB1, IYD, AMER1, ZNG1C, WDR93, STT3B, ATAT1, MTLN, PAXIP1, MED4, SEC11A, EIF2B3, FNDC3B, ZNF625-ZNF20, POLL, ERBB2, PTRH2, HELZ2, FAM228B, ARHGDIA,
ITSN2, POLRMT, TRAPPC2L, ZNF320, GGT6, NOL4, RAD51B, PCCA, ARRDC1, LRSAM1, MSMP, ATIC, BCAT2, NCEH1, ZNF567, MCF2L, FPR1, SPRY2, CORO1C, ATP6V0A1, EXD1, MLX, GRAMD1C, RNF26, RPLP0,
CCL27, NID1, ABCD4, RPUSD1, ZNF581, ABI2, SCRN2, AP5M1, HERC5, LTBP2, ISY1, ADAT1, ATG3, TTLL11, PREP, OSBP2, SMARCAD1, ARL5B, ZNF280C, MITD1, AMBP, RARS1, ELOVL3, AKR1C2, GSTA4,
KHDC4, PSMA1, RUFY4, HS3ST5, METTL9, RPL19, CHCHD2, ZNF415, ZNF160, PLIN5, SLC4A3, TMEM134, CRAT, USP40, PIEZO1, EP400, NRP1, ZCCHC4, ZNG1E, FOXQ1, VEGFB, RXRB, ZNF358, CCDC110, CDC42SE2,
ABHD5, SF3B3, CAPN2, GID8, UBA7, SRRD, RTN2, CARM1, HOXC9, AP5S1, MX1, PITX1, TRIM16L, DMXL2, GORASP1, ZNF791, ELMO1, CCDC40, BRMS1, SIDT2, TYW2, PPP5C, PTBP2, MAML3, TOMM20,
PIDD1, TMEM65, GFM1, AFTPH, NXN, LRRC46, HEXIM2, SH3GL1, RMP64, KCTD9, MACROH2A1, SPSB3, GLIPR1L1, RRAD, DHRS1, HIC1, FDFT1, BORCS5, PRKDC, MOCS1, ARL6IP5, AIMP2, TRPC4AP, GALT, RMC1,
TSPAN3, PTGR2, ZNF417, POLR2C, ZNF490, KIF3C, WAC, CTU2, CCDC32, CORO7-PAM16, ETV3, ZNF674, BTG3, DYNC2I1, CAMK2D, TBC1D14, TOMM40, ZC3H7A, TRABD2B, PPP4R2, ARHGEF3, IFI35, TMEM69, ONECUT2, RCE1,
SCRT1, KCNC3, SLC26A1, VAPA, PKIB, TCF7, BRI3, SSRP1, FAM162A, FIGNL1, HDGF, ST3GAL4, ARFGEF1, ZNF628, LTAP1, CERS5, ITGAV, STXBP1, RBPMS, PRPSAP2, ABCA5, AP2S1, CBX4, AP3S2, SGCB,
FAM120B, ENDOG, OSBPL7, ATP5F1A, PMEL, TXNDC5, REEP3, HSDL2, FBXW5, TBL2, FBF1, CP, ABI3, FAM182B, MSANTD2, MXRA7, MIPOL1, VPS39, SYT8, PDCD2, TMC6, PIGL, RNF185, CCDC124, DCTPP1,
VAV2, CARNMT1, H6PD, FOXA3, UGDH, TRMT2A, ZFYVE28, CIDEC, DIABLO, C11orf98, CRLS1, C1QL1, CYB5A, R3HCC1, UQCC4, SLFN12, TMPO, ZNF433, PRKACA, FCGRT, FGGY, SLC17A6, RNGTT, TGFBR1, PKD1L2,
ACADM, PRCC, UQCRQ, SMURF2, MED26, MRPL48, NR2C1, CCBE1, SNRPD3, SHC1, KCNF1, NFATC4, RAD51, TNFRSF10D, RAPGEF1, SLC25A45, PPP4C, NR4A1, CYB5R5, C1RL, RNF128, RALGPS1, PSMG2, PLSCR3, GRK6,
DRC3, RAPGEF3, MANEAL, MTERF3, NFKBIA, FEZ2, PRKCZ, LZTS2, MCM3AP, PUM1, STEEP1, IRF3, CAV1, PDCL3, MTDH, MRFAP1, INO80E, POGK, PPARGC1A, KLHL23, RCAN1, UMODL1, GSTCD, PDIA3, TSSC4,
VPS72, CELSR2, PPHLN1, NAT8, ANKRD9, ITPKA, UBE3C, GPR158, LRRFIP2, CNIH1, FLNB, ARMC5, UIMC1, EML2, ARHGEF25, MED22, LAMP1, SPIN3, ZNF114, CETN2, NUDT5, PBX2, KCTD15, EMC9, TOMM70,
TBC1D31, CDHR2, RCL1, PHF10, DCLRE1B, SH3TC1, SPIRE1, DPY19L4, RPS15A, ABTB1, ZNF518A, ZNF112, NUDCD2, TMED3, KAT2A, COL4A6, RPL36A-HNRNPH2, SLC13A5, REV1, DYNC1H1, CSTPP1, ZNF461, ZNF529, RPH3AL, SELENOH,
DTWD1, ACAA2, PPFIA3, PTPRN, FMOD, TNFSF4, PCDHB8, ZNF852, PC, SLC31A1, NOCT, B4GALT2, ACAT2, FCHO1, PLXNB2, TTC6, AMDHD2, TTLL6, TMEM105, PHYH, ALKBH2, SDHAF2, TTC38, STX2, TUBB8
